Organism: Homo sapiens
Source: Harmonizome dataset HMDB Metabolites of Enzymes
Set type: metabolite
Association: protein-metabolite associations by manual literature curation
Measurement: association by literature curation

Genes (34):
- LIPA (lipase A, lysosomal acid type)
- LIPG (lipase G, endothelial type)
- SLC27A1 (solute carrier family 27 member 1)
- LIPE (lipase E, hormone sensitive type)
- PLB1 (phospholipase B1)
- DGAT2 (diacylglycerol O-acyltransferase 2)
- APOE (apolipoprotein E)
- APOC3 (apolipoprotein C3)
- MOGAT2 (monoacylglycerol O-acyltransferase 2)
- PNLIPRP1 (pancreatic lipase related protein 1)
- CETP (cholesteryl ester transfer protein)
- PNPLA4 (patatin like domain 4, phospholipase and triacylglycerol lipase)
- MOGAT3 (monoacylglycerol O-acyltransferase 3)
- MOGAT1 (monoacylglycerol O-acyltransferase 1)
- PNLIPRP2 (pancreatic lipase related protein 2 (gene/pseudogene))
- LPL (lipoprotein lipase)
- APOA1 (apolipoprotein A1)
- APOB (apolipoprotein B)
- APOA5 (apolipoprotein A5)
- APOA4 (apolipoprotein A4)
- PNPLA3 (patatin like domain 3, 1-acylglycerol-3-phosphate O-acyltransferase)
- DGAT1 (diacylglycerol O-acyltransferase 1)
- CES1 (carboxylesterase 1)
- CPT1B (carnitine palmitoyltransferase 1B)
- LIPC (lipase C, hepatic type)
- PNLIP (pancreatic lipase)
- CPT2 (carnitine palmitoyltransferase 2)
- LIPF (lipase F, gastric type)
- MGLL (monoglyceride lipase)
- CPT1A (carnitine palmitoyltransferase 1A)
- P4HB (prolyl 4-hydroxylase subunit beta)
- CEL (carboxyl ester lipase)
- CD36 (CD36 molecule (CD36 blood group))
- MTTP (microsomal triglyceride transfer protein)

Set: TG(20:3(5Z,8Z,11Z)/22:0/20:2n6)
Link: http://www.hmdb.ca/metabolites/HMDB50964
